# Bacteriuria

Organism: Homo sapiens
Source: DisGeNET, all sources
Class: Disease or Syndrome

Score below 0.1, mostly text-mined (18):
- AMBP (alpha-1-microglobulin/bikunin precursor)
- CRP (C-reactive protein)
- KLK3 (kallikrein related peptidase 3)
- CYLD (CYLD lysine 63 deubiquitinase)
- CYP1A1 (cytochrome P450 family 1 subfamily A member 1)
- EMP1 (epithelial membrane protein 1)
- GZMB (granzyme B)
- HOXC5 (homeobox C5)
- CXCL8 (C-X-C motif chemokine ligand 8)
- LCN2 (lipocalin 2)
- PPIB (peptidylprolyl isomerase B)
- TLR4 (toll like receptor 4)
- SLC9A6 (solute carrier family 9 member A6)
- GNLY (granulysin)
- ATG16L1 (autophagy related 16 like 1)
- PACC1 (proton activated chloride channel 1)
- TNMD (tenomodulin)
- MFT2 (Trichoepithelioma, multiple familial, 2)

UMLS: C0004659
